insulin-like growth factor ternary complex
Macaca mulatta, Gene Ontology annotations

A complex of three proteins, which in animals is approximately 150kDa and consists of the insulin-like growth factor (IGF), the insulin-like growth factor binding protein-3 (IGFBP-3), or -5 (IGFBP-5) and an acid-labile subunit (ALS). The complex plays a role in growth and development.

Identifier: GO:0042567
Synonyms: IGF ternary complex
Parent terms: is a insulin-like growth factor binding protein complex
Aspect: cellular component
Evidence codes: IBA biological aspect of ancestor; IEA electronic annotation

Genes annotated directly (4):
- IGF1 (insulin like growth factor 1): part of, IEA
- IGFALS (insulin like growth factor binding protein acid labile subunit): part of, IBA; IEA
- IGFBP5 (insulin like growth factor binding protein 5): part of, IEA
- IGFBP3 (insulin like growth factor binding protein 3): part of, IEA
